Organism: Homo sapiens
Source: Enrichr library Enrichr Users Contributed Lists 2020
Set type: gene lists contributed by users
Resource: https://maayanlab.cloud/Enrichr

Genes (81):
- ABHD11 (abhydrolase domain containing 11)
- ACOX2 (acyl-CoA oxidase 2)
- AKR7A2 (aldo-keto reductase family 7 member A2)
- AKR7A3 (aldo-keto reductase family 7 member A3)
- AKR7L (aldo-keto reductase family 7 like (gene/pseudogene))
- ANKRD55 (ankyrin repeat domain 55)
- AP4S1 (adaptor related protein complex 4 subunit sigma 1)
- APOA1 (apolipoprotein A1)
- APOM (apolipoprotein M)
- ATP6V1G2 (ATPase H+ transporting V1 subunit G2)
- BBS5 (Bardet-Biedl syndrome 5)
- BCAT2 (branched chain amino acid transaminase 2)
- BCL7C (BAF chromatin remodeling complex subunit BCL7C)
- BLOC1S2 (biogenesis of lysosomal organelles complex 1 subunit 2)
- CADM4 (cell adhesion molecule 4)
- CNRIP1 (cannabinoid receptor interacting protein 1)
- COMMD1 (copper metabolism domain containing 1)
- COMMD10 (COMM domain containing 10)
- COPS4 (COP9 signalosome subunit 4)
- COX7A1 (cytochrome c oxidase subunit 7A1)
- CRYZL1 (crystallin zeta like 1)
- DDX4 (DEAD-box helicase 4)
- DEXI (Dexi homolog)
- ENOX1 (ecto-NOX disulfide-thiol exchanger 1)
- ERCC2 (ERCC excision repair 2, TFIIH core complex helicase subunit)
- EVI2A (ecotropic viral integration site 2A)
- FASTK (Fas activated serine/threonine kinase)
- FDXR (ferredoxin reductase)
- FOXF1 (forkhead box F1)
- GALK1 (galactokinase 1)
- GSG1 (germ cell associated 1)
- GUK1 (guanylate kinase 1)
- HAPLN1 (hyaluronan and proteoglycan link protein 1)
- HDAC3 (histone deacetylase 3)
- HIC1 (HIC ZBTB transcriptional repressor 1)
- IFT43 (intraflagellar transport 43)
- ISLR2 (immunoglobulin superfamily containing leucine rich repeat 2)
- KCNJ4 (potassium inwardly rectifying channel subfamily J member 4)
- LRRC7 (leucine rich repeat containing 7)
- LTN1 (listerin E3 ubiquitin protein ligase 1)
- MATN3 (matrilin 3)
- METTL22 (methyltransferase 22, Kin17 lysine)
- MPP4 (MAGUK p55 scaffold protein 4)
- MRPL53 (mitochondrial ribosomal protein L53)
- MRPS33 (mitochondrial ribosomal protein S33)
- NAA60 (N-alpha-acetyltransferase 60, NatF catalytic subunit)
- NAGPA (N-acetylglucosamine-1-phosphodiester alpha-N-acetylglucosaminidase)
- NAP1L3 (nucleosome assembly protein 1 like 3)
- NDUFV3 (NADH:ubiquinone oxidoreductase subunit V3)
- NEK9 (NIMA related kinase 9)
- OBP2A (odorant binding protein 2A)
- OBP2B (odorant binding protein 2B)
- OSGEP (O-sialoglycoprotein endopeptidase)
- POLR3GL (RNA polymerase III subunit GL)
- PTCHD4 (patched domain containing 4)
- RASL10A (RAS like family 10 member A)
- RGS4 (regulator of G protein signaling 4)
- RWDD2B (RWD domain containing 2B)
- SEMA3A (semaphorin 3A)
- SMOC2 (SPARC related modular calcium binding 2)
- SNAP25 (synaptosome associated protein 25)
- SUMO3 (small ubiquitin like modifier 3)
- SUPT16H (SPT16 homolog, facilitates chromatin remodeling subunit)
- TBX19 (T-box transcription factor 19)
- TFPT (TCF3 fusion partner)
- TMEM50B (transmembrane protein 50B)
- TNS3 (tensin 3)
- TPGS1 (tubulin polyglutamylase complex subunit 1)
- TRAP1 (TNF receptor associated protein 1)
- UNC80 (unc-80 subunit of NALCN channel complex)
- USP16 (ubiquitin specific peptidase 16)
- USP39 (ubiquitin specific peptidase 39)
- VAMP1 (vesicle associated membrane protein 1)
- VIP (vasoactive intestinal peptide)
- VTI1B (vesicle transport through interaction with t-SNAREs 1B)
- VWCE (von Willebrand factor C and EGF domains)
- WFDC1 (WAP four-disulfide core domain 1)
- WNT16 (Wnt family member 16)
- ZMAT3 (zinc finger matrin-type 3)
- ZNF467 (zinc finger protein 467)
- ZSCAN10 (zinc finger and SCAN domain containing 10)

Gene list: LY83583 positively correlated genes
